increased mature 5.8SL rRNA level
Schizosaccharomyces pombe, PomBase single-locus phenotype annotations

A cell phenotype observed in the vegetative growth phase of the life cycle in which the amount of the large form of 5.8S rRNA measured in a cell is higher than normal.

Identifier: FYPO:0003675
Synonyms: increased mature 5.8S (L) rRNA level; increased mature 5.8SL rRNA level during vegetative growth; increased mature 5.8SL rRNA transcript level
Parent terms: is a altered rRNA or precursor level; is a increased ncRNA level during vegetative growth

Genes whose perturbation gives this phenotype (2):
- rmp1 (ribonuclease MRP complex subunit): rmp1-KA18 (amino_acid_mutation, Not assayed or wild type, gel electrophoresis) PMID:25401760
- mrp1 (ncRNA): mrp1-TOs (fusion_or_chimera, Not assayed or wild type, gel electrophoresis) PMID:8887563; mrp1-RR90 (partial_nucleotide_deletion, Not assayed or wild type, gel electrophoresis) PMID:8887563
